# Cancer Cell Line Encyclopedia

Organism: Homo sapiens
Source: Enrichr library Enrichr Libraries Most Popular Genes
Set type: genes that appear most often in gene set libraries or data types
Resource: http://amp.pharm.mssm.edu/Enrichr

Genes (112):
A2M, ACTL6B, ADGRF5, ADGRL4, AIF1, ASCL1, BLK, CCDC198, CCN6, CCR7, CD19, CD22, CD300A, CD72, CD79A, CD79B, CDH17, CHGA, CLEC2D, CLECL1, CLRN3, COX7A1, COX7B2, CTAG2, CTNND2,
CUX2, DCN, DIRAS2, DLK1, DTX1, EDNRB, ELAPOR1, ELAVL3, ELAVL4, EPS8L3, FAT2, FCRLA, FGF14, FOXR2, GCSAM, GPM6A, GPR18, IGHM, IGKC, IGLL1, IL21R, INSM1, JCHAIN, KRT14, KRT20,
KRT5, KRT6A, KRTAP1-5, LAIR1, LGALS4, LOC100130458, LOC100292680, LOC100506553, LY86, MAGEB2, MAGEC1, MEOX2, MIAT, MLC1, MRGPRF, MS4A1, MUC13, MYO1F, NAA11, NAPSB, NFE2, NKAIN2, PCP4, PLEK, PLP1,
PNOC, PPP1R1B, PVRIG, RGS1, RGS18, ROPN1, RUNDC3A, S100B, SAGE1, SCG3, SFTA2, SFTA3, SH3GL2, SHC4, SLA, SLAMF6, SLC44A4, SOX10, SOX17, SPIB, ST18, ST6GAL2, ST8SIA3, STMN2, SYT4,
TCEAL7, TCL1A, TLR10, TMEM204, TMEM35A, TNFRSF17, TRPC4, UPK1B, VIL1, VPREB3, XK, ZFP57
